Kinase: STK38L (serine/threonine kinase 38 like)
Species: Homo sapiens
Database: KEA3, PhosphoSitePlus 2021 library
Content: substrates from PhosphoSitePlus

Substrates (4):
NUAK1, STK38L, RAB3IP, YAP1
